# STAT3-related early-onset multisystem autoimmune disease

Organism: Homo sapiens
Source: GenCC gene-disease validity submissions

Genes (2):
- ADIPOQ (adiponectin, C1Q and collagen domain containing): limited (unknown, Labcorp Genetics (formerly Invitae)) PMID:242268 PMID:282482
- STAT3 (signal transducer and activator of transcription 3): definitive (autosomal dominant, ClinGen) PMID:25038750 PMID:25349174; strong (autosomal dominant, Genomics England PanelApp); strong (autosomal dominant, Labcorp Genetics (formerly Invitae)) PMID:25038750; supportive (autosomal dominant, Orphanet) PMID:25038750; 1 more

Identifier: MONDO:0014414
